PFOCR Pathways 2023
Organism: Homo sapiens
Source: Enrichr
Each entry lists genes read from a pathway figure of a published paper.

## PMC5031078 F1
Genes: IRS1, NF1, TP53, PTEN, KRAS, RALGDS, PDK1

## PMC4997943 F2
Genes: SMAD3, SRC, MMP2, CEACAM6, VTN

## PMC5000066 F9
Genes: IL1B, NFKBIA, DUSP1, TNFAIP3, NFKBIZ, CXCL1, KLHL21

## PMC5000709 F3
Genes: GSK3B, NIN, LRP6, LRP5, RAC1, CDC42

## PMC5002299 F3
Genes: TRAF6, NLRP3, BRCC3, TRAF3, MARCHF7

## PMC4455348 F1
Genes: GSK3B, HSF1, BAD, GRB2, MTOR

## PMC5002468 F1
Genes: RYR2, RYR3, RYR1, BDNF, NGF, IGF1R

## PMC5794417 F8
Genes: PCSK9, ULK1, MTOR, ATG14, ATG5, APOB

## PMC5002928 F3
Genes: FGFR1, NF1, TSC2, TSC1, BRAF, GRB2, MTOR, SOS1

## PMC6879860 F3
Genes: GRP, MAL, CRH, CIT, MTOR

## PMC3064560 F3
Genes: ZW10, TPX2, RCC1, CSE1L, CDK1, RAN

## PMC5003543 F4
Genes: PREX2, CDKN1C, PTEN, RAC1, IGF2

## PMC5003605 F1
Genes: MDH2, GID8, F2, FBP1, PCK1

## PMC5005329 F1
Genes: CD4, STIM1, APC, CHAT, ORAI1

## PMC5858488 F1
Genes: MLST8, PTEN, TSC2, TSC1, RICTOR, MTOR, EGFR

## PMC5922992 F1
Genes: CXCL8, CXCL9, STAT1, STAT2, NOD1, IRF9, TRAF3, IRF7

## PMC5007661 F3
Genes: SRC, APC, BAD, FOS, BAX

## PMC7272051 F3
Genes: CR2, IRS2, BAD, MAK, FRS2, GRB2

## PMC7935919 F3
Genes: FDPS, TF, VWF, TRF, F2, TFPI

## PMC5009362 F9
Genes: MYD88, TRAF6, IRAK1, TAB3, IRAK4, TAB2, TAB1

## PMC5009769 F3
Genes: RNF43, ZNRF3, LRP6, LRP5, LGR6, LGR5, LGR4

## PMC5010470 F1
Genes: IK, RELA, HELB, TNFAIP3, RELB

## PMC5011625 F5
Genes: CDH5, PECAM1, RAC1, VCAM1, VAV2, ICAM1, TIAM1

## PMC5012644 F2
Genes: BAP1, PBRM1, VHL, ELOB, ELOC, SETD2

## PMC5014091 F1
Genes: GSK3B, APC, CDH1, DVL2, AXIN1, GLI2

## PMC3637951 F7
Genes: CCNB1-PS, CCNB1, PLK1, PLAU, FOXM1, AURKB, SKP2

## PMC1992444 F3
Genes: LFNG, MESP2, HES7, IFNG, PSEN1, HES1

## PMC7400965 F3
Genes: SHARPIN, PRMT5, PLP2, MITF, PTEN, SOX10, PAX3, MDM2

## PMC5017163 F1
Genes: PIGQ, GPD1, GCA, HPR, PGD, AGT, TKT, GPI

## PMC5019081 F3
Genes: APC, LRP6, LRP5, RAC1, ROR2, CDC42

## PMC5019277 F8
Genes: TGFB1, SMAD3, SMAD2, SMAD4, TBR1

## PMC8065509 F2
Genes: RELA, LTBR, TRADD, TRAF3, TRAF2, NLK, RELB

## PMC5022012 F4
Genes: PRKACG, KCNC2, PRKAR2B, PRKAR2A, IQGAP1, PRKACB, AKAP5, PRKACA

## PMC5023675 F5
Genes: RARS1, TRA, TRAF3, TRAF2, RELB

## PMC6521864 F3
Genes: PTPMT1, TAFAZZIN, ACY1, PGP, LCAT

## PMC5026403 F2
Genes: CFD, C5, TCN1, CP, C2, CFB, C3

## PMC5026795 F1
Genes: TLR2, IL4, SYK, MAL, TNF, TLR6, TLR4

## PMC5028394 F4
Genes: PRR5, ELF3, PRR7, ELF4, PRR9

## PMC5029164 F3
Genes: C5, RPE, TCN1, TKT, AGXT, SDHA

## PMC3056141 F1
Genes: AIM2, TBK1, IL13, IRF3, FADD, TRAF3

